# decreased size of the whole organism

Organism: Xenopus laevis
Source: Xenbase phenotype annotations

An abnormal reduction in the size of the whole organism.

Genes whose perturbation gives this phenotype (1):
- efhc1.L (EF-hand domain (C-terminal) containing 1 L homeolog): morpholino injection PMID:26783883

Identifier: XPO:0103371
Synonyms: abnormally small whole organism
